phosphatidic acid biosynthetic process
Rattus norvegicus, Gene Ontology annotations

The chemical reactions and pathways resulting in the formation of phosphatidic acid, any derivative of glycerol phosphate in which both the remaining hydroxyl groups of the glycerol moiety are esterified with fatty acids.

Identifier: GO:0006654
Synonyms: phosphatidate biosynthesis; phosphatidic acid anabolism; phosphatidic acid biosynthesis; phosphatidic acid formation; phosphatidic acid synthesis
Parent terms: is a phosphatidic acid metabolic process; is a glycerophospholipid biosynthetic process
Aspect: biological process
Evidence codes: IBA biological aspect of ancestor; IDA direct assay; IEA electronic annotation; IMP mutant phenotype; ISO sequence orthology; ISS sequence or structural similarity

Genes annotated directly (22):
- Abhd5 (abhydrolase domain containing 5, lysophosphatidic acid acyltransferase): involved in, ISS; IBA; IEA; ISO
- Abhd8 (abhydrolase domain containing 8): involved in, IBA
- Agpat1 (1-acylglycerol-3-phosphate O-acyltransferase 1): acts upstream of or within, ISO | involved in, IBA; IEA; ISO
- Agpat2 (1-acylglycerol-3-phosphate O-acyltransferase 2): involved in, IBA; IEA; ISO
- Dgka (diacylglycerol kinase, alpha): involved in, ISS; IBA; ISO
- Dgkb (diacylglycerol kinase, beta): involved in, IDA PMID:23949095; IBA
- Dgkd (diacylglycerol kinase, delta): involved in, ISO
- Dgke (diacylglycerol kinase epsilon): involved in, IEA; ISO
- Dgkg (diacylglycerol kinase, gamma): involved in, ISS; IBA; ISO
- Dgkh (diacylglycerol kinase, eta): involved in, IBA; ISO
- Dgki (diacylglycerol kinase, iota): involved in, IDA PMID:15024004; IBA
- Dgkk (diacylglycerol kinase kappa): involved in, IBA
- Dgkq (diacylglycerol kinase, theta): involved in, ISS; ISO
- Dgkz (diacylglycerol kinase zeta): involved in, ISS; IBA; ISO
- Gpam (glycerol-3-phosphate acyltransferase, mitochondrial): involved in, IMP PMID:22905194
- Gpat2 (glycerol-3-phosphate acyltransferase 2, mitochondrial): involved in, ISS; ISO
- Liph (lipase H): involved in, IEA
- Lipi (lipase I): involved in, IEA
- Pld1 (phospholipase D1): acts upstream of or within, IMP PMID:18519738 | involved in, IEA
- Pld2 (phospholipase D2): involved in, IEA
- Pnpla3 (patatin like domain 3, 1-acylglycerol-3-phosphate O-acyltransferase): involved in, IBA; IEA; ISO
- Sh3glb1 (SH3 domain -containing GRB2-like endophilin B1): acts upstream of or within, ISO
